ZNF598 (zinc finger protein 598, E3 ubiquitin ligase)
Homo sapiens, ChEA3 tissue library, muscle

Content: genes co-expressed with the factor in samples of this tissue

Co-expressed genes (300):
AP3D1 RELA NDOR1 RPUSD1 HGS RNF26 MAP1S ZDHHC8 GNB2 MED15 TRMT61A TMEM115 LMF2 ATXN2L MEN1 FBRS ACD INTS15 SNAPC2 CSNK1G2 KLF16 SF3A2 GRINA RAVER1 ATP13A1
ARHGDIA GIT1 AGAP3 GAS2L1 TMEM184B SLC52A2 UBE2I SCAF1 SPATA2L SLC75A1 PIGQ WIZ RUSC1 AP2A1 CHMP1A FBXL6 UBE2J2 RBCK1 SUPT5H PPP6R1 OGFR SIRT6 SLC9A1 NCLN TMEM259
SCAMP4 COASY CSK PCNX3 CLCN7 RHOG CAPN15 MAPK7 ZDHHC18 ASB6 LZTS2 RBM42 REEP4 SMPD4 CLPTM1 TRABD MTA1 SLC35C1 R3HDM4 ZFPL1 ENTREP3 PUSL1 TPRN ZNF408 HIRA
KLHL17 RIPOR1 RAB11FIP5 RAB35 SLC25A22 BORCS8-MEF2B TRAF7 NCDN GMEB2 SDF4 TEPSIN PRKCSH RNF187 CIC SYDE1 STX5 POLR2E PKN1 SLC10A3 SLC35H1 KDELR1 TMEM214 ZYX GPAA1 CNOT3
SLC66A1 ZBTB45 NSMF ZNF581 TTLL12 FAM174C ADISSP MGAT1 SNAPC4 ESS2 TPRA1 SCAMP2 GPR137 IKBKG LRRC14 RFNG UPF1 HM13 CSNK1D REXO1 IMPDH1 SHKBP1 DGKQ TAF6 TP53I13
RUSF1 PPP1R9B TFE3 RPS6KA4 FKBP8 MFSD12 MTX1 RCE1 TRIM11 IP6K1 LONP1 PRPF19 ZNF580 FZR1 SLC38A12 MED16 ASMTL LRFN3 SLC3A2 SLC1A5 C1orf159 FAAP100 SH3GL1 YIPF3 ZMYND19
LRFN4 LEMD2 ZNF777 SYVN1 RHBDD2 KXD1 NELFB U2AF2 HMG20B SSBP4 INPP5E NADK MROH6 VARS1 CANT1 CDR2L AP2A2 LRRC8A IRAK1 HDAC7 OTUD5 TSSK6 AMPD2 RNH1 INTS5
SLC27A4 CCDC137 DXO MINK1 SCARF2 TMEM256-PLSCR3 TBC1D10B ERF RING1 SF3A1 RAB43 GLI4 SELENON NFKBIL1 ADAT3 ZNHIT2 PTPN23 CERS2 PGLS ARHGEF1 PIP5K1C C17orf100 JMJD8 CTDP1 PTDSS2
SRM PIK3R2 SAMD4B NACC1 ATN1 MLLT1 SHISA5 BAX PTBP1 CTSD BTBD2 TMEM198 PPP4C B3GALT6 DPM2 LMF1 PGAP6 NOB1 TMEM222 CEP170B APC2 UBALD1 ATAD3A CFAP410 PCGF2
STRN4 SPHK2 JOSD2 POLDIP3 BET1L DDX49 ALG3 B3GAT3 KHSRP RGS19 MGAT4B WIPI2 ELK1 TBC1D9B TICAM1 PAXX PHF13 RANGAP1 FBXW9 SF3B2 CAPN1 TNPO2 SCO2 RPL28 ZMIZ2
EXOSC4 PPDPF STX10 CXXC1 CORO1B GPX1 TRIP6 ENTR1 ZNF707 ENKD1 AXIN1 ARHGAP39 ARFGAP1 MIER2 SLC39A13 ZC3H7B CCDC86 PPAN-P2RY11 TBL3 MBOAT7 MVB12A MGRN1 SORBS3 RAB11B DEF8
TMEM39B DVL2 ZNF446 BLOC1S4 PRR7 NUCB1 NPDC1 SLC39A1 SLC25A39 CDC42EP1 ABHD17A HACL2 ZNF319 ZC3H3 MLF2 ZNF513 RHBDD3 RANBP3 CBARP B4GALT2 SLC39A3 ABHD8 MOSPD3 TRAPPC14 CHTF8
